DNA strand elongation involved in DNA replication
Gallus gallus, Gene Ontology annotations

The process in which an existing DNA strand is extended by activities including the addition of nucleotides to the 3' end of the strand, complementary to an existing template, as part of DNA replication.

Identifier: GO:0006271
Synonyms: DNA replication elongation
Parent terms: is a DNA strand elongation; part of DNA-templated DNA replication
Child terms with annotated genes: leading strand elongation (4); lagging strand elongation (4); DNA strand elongation involved in cell cycle DNA replication (1)
Aspect: biological process
Evidence codes: IBA biological aspect of ancestor; IEA electronic annotation

Genes annotated directly (4):
- MCM4 (minichromosome maintenance complex component 4): involved in, IBA
- RFC3 (replication factor C subunit 3): involved in, IEA
- MCM3 (minichromosome maintenance complex component 3): involved in, IBA
- POLD3 (DNA polymerase delta 3, accessory subunit): involved in, IBA

Further genes annotated to more specific terms (8):
- LIG3 (DNA ligase 3)
- GINS1 (GINS complex subunit 1)
- LIG1 (DNA ligase 1)
- POLE (DNA polymerase epsilon, catalytic subunit)
- POLA1 (DNA polymerase alpha 1, catalytic subunit)
- DNA2 (DNA replication helicase/nuclease 2)
- POLE3 (DNA polymerase epsilon 3, accessory subunit)
- PCNA (proliferating cell nuclear antigen)
